Organism: Homo sapiens
Source: Harmonizome dataset GO Cellular Component Annotations 2025
Set type: cellular component
Association: gene-cellular component associations from curated gene annotations
Measurement: association by literature curation

Genes (10):
MCM5, MCM3, GINS4, GINS2, MCM7, GINS1, MCM4, GINS3, MCM6, CDC45

Gene set: CMG complex
A protein complex that contains the GINS complex, Cdc45p, and the heterohexameric MCM complex, and that is involved in unwinding DNA during replication. (Gene Ontology, GO_0071162)
Link: http://amigo.geneontology.org/amigo/term/GO:0071162
